Gene set: abnormal kidney epithelium morphology
Species: Mus musculus (genes given as human orthologs)
Database: Harmonizome dataset MPO Gene-Phenotype Associations
Description: any structural anomaly of the cellular avascular layer of the kidney luminar surfaces (Mammalian Phenotype Ontology, MP_0004967)
Link: http://www.informatics.jax.org/searches/Phat.cgi?id=MP:0004967
Set type: phenotype
Association: gene-phenotype associations from phenotyping studies of knockout mice
Measurement: association by various assays depending on phenotype

Genes (42):
ALMS1, ANO1, AQP11, ARHGDIA, ARSG, ATMIN, B9D1, BBS4, BCL2, BDKRB2, DACT3, DCN, DDR1, G6PC1, GALC, GCNT2, GLIS3, GSTZ1, IFT88, INPP5E, LAMB2, LIN7C, LZTS2, MAN2B1, MKS1,
NAGLU, NFAT5, NOS3, NPHP3, NPHS2, PKD1, PKHD1, PRDX6, RRM2B, SLC4A4, SMAD3, TGFB2, TLR4, TMEM67, TRPV5, WWTR1, XDH
